# butyrylcholinesterase

Organism: Homo sapiens
Source: Harmonizome dataset GeneRIF Biological Term Annotations
Set type: biological term
Association: gene-biological term associations from literature-supported statements describing functions of genes
Measurement: association by literature curation

Genes (8):
ACHE ALB APOE APP BCHE ESR1 PON1 YWHAZ
